Organism: Homo sapiens
Source: Rat Genome Database disease ontology annotations
Evidence codes: IAGP association of genotype and phenotype

Genes annotated directly (2):
- SDHB (succinate dehydrogenase complex iron sulfur subunit B): IAGP from ClinVar PMID:18728283
- SDHA (succinate dehydrogenase complex flavoprotein subunit A): IAGP from ClinVar PMID:16199547

Disease: Carotid Body Tumor
Benign paraganglioma at the bifurcation of the COMMON CAROTID ARTERIES. It can encroach on the parapharyngeal space and produce dysphagia, pain, and cranial nerve palsies.
Identifier: DOID:9002162
Synonyms: Benign Carotid Body Paraganglioma; Carotid Body Paraganglioma; carotid body paragangliomas; carotid body tumors
Parent terms: is a paraganglioma
